# MP_ABSENT_MALLEUS_PROCESSUS_BREVIS

Organism: Mus musculus
Source: MSigDB 2026.2.Mm, Mammalian Phenotype Ontology

absence of the short projection extending from the base of the manubrium of the malleus which contacts the upper part of the tympanic membrane where the tympanic cavity makes a deep pocket (epitympanic pocket) surrounding the cartilaginous nodule

Members (5):
- Hoxa2 (homeobox A2)
- Gsc (goosecoid homeobox)
- Tshz1 (teashirt zinc finger family member 1)
- Eya1 (EYA transcriptional coactivator and phosphatase 1)
- Msx1 (msh homeobox 1)

Exact source: MP:0003110
